Organism: Homo sapiens
Source: Enrichr library Rummagene signatures
Set type: gene sets mined from supplementary tables of open-access papers
Resource: https://rummagene.com/

Labelled up (11):
BID, NUCB2, DGKH, LAMC1, AREG, GSTO1, MMP9, SDC4, ADAM8, ALDOC, EEA1

Set: PMC8168470-Table 5.Xlsx-Casp-1 GSDMD Up-GSE20366-interstin
Study: PMC8168470, GSE20366
